Organism: Canis lupus familiaris
Source: Gene Ontology annotations
Aspect: biological process
Evidence codes: IBA biological aspect of ancestor; IEA electronic annotation

Genes annotated directly: involved in, IEA; IBA (28):
A0A8I3N3I9, A0A8I3NW38, A0A8I3P431, A0A8I3PG39, A0A8I3Q1Q0, CDC5L, CRNKL1, DDX41, DHX8, GCFC2, LOC111098242, LSM3, LSM6, LSM8, PLRG1, PRPF3, PRPF31, PRPF6, RBMX2, SF3B5, SNRPA1, TXNL4A, U2AF1, U2AF1L4, XAB2,
ZCRB1, ZMAT2, ZRSR2

Genes annotated directly: involved in, IEA (76):
A0A8I3MN89, A0A8I3MU46, A0A8I3N2X6, A0A8I3NNX8, A0A8I3NP67, A0A8I3P279, A0A8I3P4C0, A0A8I3PHV7, A0A8I3PLW9, A0A8I3Q794, A0A8I3QC65, A0A8I3S358, A0A8I3S655, AQR, BCAS2, BUD31, CACTIN, CDC40, CENATAC, CWC15, CWC22, DHX16, ESS2, FRA10AC1, HNRNPA1,
HTATSF1, ISY1, LOC100684393, LOC119874741, LOC119877638, LOC478184, LSM4, LSM7, METTL14, METTL3, NHP2, PAXBP1, PHF5A, PPIE, PRPF19, PRPF38B, PRPF4, PRPF40A, PRPF8, RBM14, RBM17, RBM8A, RNPS1, RSRC1, SART1,
SF1, SF3A1, SF3A2, SF3A3, SF3B1, SF3B6, SLU7, SMU1, SNRNP200, SNRNP25, SNRPC, SNRPE, SNRPF, SNRPG, SNW1, SRSF10, STRAP, TFIP11, TXNL4B, U2AF2, USP39, USP49, WBP4, YJU2, YJU2B,
ZNF830

Genes annotated directly: involved in, IBA (29):
- A0A8I3MDV1
- A0A8I3MRX4
- A0A8I3MYH2
- A0A8I3N1Q1
- A0A8I3NPH2
- A0A8I3NQD5
- A0A8I3P8X0
- A0A8I3Q655
- A0A8I3RY09
- A0A8I3S302
- A0A8I3S624
- CIRBP (cold inducible RNA binding protein)
- CTNNBL1 (catenin beta like 1)
- DDX39B (DExD-box helicase 39B)
- DHX40 (DEAH-box helicase 40)
- LOC100687756 (transformer-2 protein homolog beta-like)
- LOC119876667 (U2 small nuclear ribonucleoprotein B'')
- LOC119879793 (U2 small nuclear ribonucleoprotein B''-like)
- METTL16 (methyltransferase 16, RNA N6-adenosine)
- NOVA1 (NOVA alternative splicing regulator 1)
- NOVA2 (NOVA alternative splicing regulator 2)
- NUCLEOLIN (nucleolin multifunctional protein)
- PPIL1 (peptidylprolyl isomerase like 1)
- RBM48 (RNA binding motif protein 48)
- RBMX (RNA binding motif protein X-linked)
- RNF113A (ring finger protein 113A)
- SNRPA (small nuclear ribonucleoprotein polypeptide A)
- TRA2B (transformer 2 beta homolog)
- UBL5 (ubiquitin like 5)

Genes annotated directly: involved in, IBA; IEA (59):
A0A8I3MFT5 A0A8I3MGC6 A0A8I3MRI2 A0A8I3N1C0 A0A8I3N8H4 A0A8I3NI14 A0A8I3NQJ9 A0A8I3NSG4 A0A8I3PC57 A0A8I3PE01 A0A8I3PTV3 A0A8I3PWT6 A0A8I3Q5I9 A0A8I3RR07 A0A8I3RVI2 A0A8I3RXL1 A0A8I3S472 BUD13 C9H9orf78 CASC3 CWC25 CWF19L1 CWF19L2 DBR1 DDX23
DDX39A DDX46 DHX38 EFTUD2 EIF4A3 HNRNPA2B1 IK LOC111098753 LOC119866566 LOC119874304 LOC119881680 LOC609886 LSM2 LSM5 NCBP2L PRPF38A PRPF40B RBM10 RBM41 RBM44 RBM5 RBM6 RNPC3 SART3 SF3B2
SF3B3 SF3B4 SNIP1 SNRNP35 SNRNP70 SNRPB TRA2A WDR83 YTHDC1

Further genes annotated to more specific terms (146):
- LOC119866952 (U4 spliceosomal RNA)
- LOC119871695 (U6 spliceosomal RNA)
- LOC119869450 (U4 spliceosomal RNA)
- Canis lupus familiaris (dog) U4 spliceosomal RNA (ENSCAFG00040006428.1, ENSCAFG00845001091.1)
- GEMIN2 (gem nuclear organelle associated protein 2)
- Canis lupus familiaris (dog) U4 spliceosomal RNA (ENSCAFG00845028186.1)
- PQBP1 (polyglutamine binding protein 1)
- PRPF18 (pre-mRNA processing factor 18)
- CELF5 (CUGBP Elav-like family member 5)
- PRP4K (pre-mRNA processing factor kinase PRP4K)
- QKI (QKI, KH domain containing RNA binding)
- LOC119864316 (U1 spliceosomal RNA)
- Canis lupus familiaris (dog) U2 spliceosomal RNA (ENSCAFG00030024001.1, ENSCAFG00040018030.1, ENSCAFG00845015976.1)
- LOC119869445 (U4 spliceosomal RNA)
- SRSF6 (serine and arginine rich splicing factor 6)
- SNRPD2 (small nuclear ribonucleoprotein D2 polypeptide)
- A0A8I3NZ01
- CLASRP (CLK4 associating serine/arginine rich protein)
- SFSWAP (splicing factor SWAP)
- SRPK2 (SRSF protein kinase 2)
- Canis lupus familiaris (dog) U4 spliceosomal RNA (ENSCAFG00845013338.1)
- SFPQ (splicing factor proline and glutamine rich)
- DNAJC17 (DnaJ heat shock protein family (Hsp40) member C17)
- Canis lupus familiaris (dog) U4 spliceosomal RNA (ENSCAFG00030010736.1, ENSCAFG00845020531.1)
- Canis lupus familiaris (dog) U4 spliceosomal RNA (ENSCAFG00040024354.1, ENSCAFG00845030732.1)
- SMN (survival motor neuron)
- LOC119870588 (U4 spliceosomal RNA)
- HNRNPU (heterogeneous nuclear ribonucleoprotein U)
- DDX42 (DEAD-box helicase 42)
- DHX9 (DExH-box helicase 9)
- DCPS (decapping enzyme, scavenger)
- LOC119870591 (U4 spliceosomal RNA)
- Canis lupus familiaris (dog) U4 spliceosomal RNA (ENSCAFG00030015545.1, ENSCAFG00845021102.1)
- LOC119871734 (U4 spliceosomal RNA)
- LOC119866955 (U4 spliceosomal RNA)
- KHDC4 (KH domain containing 4, pre-mRNA splicing factor)
- COIL (coilin)
- LOC119869948 (U4 spliceosomal RNA)
- Canis lupus familiaris (dog) U4 spliceosomal RNA (ENSCAFG00845018348.1)
- LOC119864049 (U4 spliceosomal RNA)
- A0A8I3PBR0
- LOC119867675 (U4 spliceosomal RNA)
- A0A8I3PBG7
- SETX (senataxin)
- LUC7L3 (LUC7 like 3 pre-mRNA splicing factor)
- LOC119868684 (U4 spliceosomal RNA)
- LUC7L (LUC7 like)
- Canis lupus familiaris (dog) U4 spliceosomal RNA (ENSCAFG00030024910.1, ENSCAFG00040002305.1, ENSCAFG00845028032.1)
- LOC119867241 (U4 spliceosomal RNA)
- LOC119864074 (U6 spliceosomal RNA)
- LOC119868623 (U6 spliceosomal RNA)
- LOC119873535 (U4 spliceosomal RNA)
- LOC119866954 (U4 spliceosomal RNA)
- LOC119864825 (U2 spliceosomal RNA)
- LOC119873522 (U4 spliceosomal RNA)
- DDX17 (DEAD-box helicase 17)
- LOC119865492 (U4 spliceosomal RNA)
- Canis lupus familiaris (dog) U4 spliceosomal RNA (ENSCAFG00030010470.1, ENSCAFG00040020387.1, ENSCAFG00845015596.1)
- LOC119872764 (U4 spliceosomal RNA)
- Canis lupus familiaris (dog) U4 spliceosomal RNA (ENSCAFG00040024160.1, ENSCAFG00845020794.1)
- LOC119873509 (U2 spliceosomal RNA)
- RBM20 (RNA binding motif protein 20)
- A0A8I3S9X7
- LOC119871735 (U4 spliceosomal RNA)
- Canis lupus familiaris (dog) U4 spliceosomal RNA (ENSCAFG00030023841.1, ENSCAFG00845020220.1)
- Canis lupus familiaris (dog) U4 spliceosomal RNA (ENSCAFG00845010241.1)
- CLNS1A (chloride nucleotide-sensitive channel 1A)
- LOC119867666 (U4 spliceosomal RNA)
- CELF1 (CUGBP Elav-like family member 1)
- LOC119872045 (U6 spliceosomal RNA)
- USP4 (ubiquitin specific peptidase 4)
- HNRNPUL2 (heterogeneous nuclear ribonucleoprotein U like 2)
- SCAF11 (SR-related CTD associated factor 11)
- DDX20 (DEAD-box helicase 20)
- BCLAF3 (BCLAF1 and THRAP3 family member 3)
- LOC119864807 (U4 spliceosomal RNA)
- Canis lupus familiaris (dog) U4 spliceosomal RNA (ENSCAFG00030017028.1, ENSCAFG00845001016.1)
- GEMIN4 (gem nuclear organelle associated protein 4)
- ILF3 (interleukin enhancer binding factor 3)
- LOC119872759 (U4 spliceosomal RNA)
- A0A8I3Q9G0
- LOC119871384 (U4 spliceosomal RNA)
- LOC119869642 (U4 spliceosomal RNA)
- LOC119868697 (U4 spliceosomal RNA)
- RBM22 (RNA binding motif protein 22)
- LOC119869641 (U4 spliceosomal RNA)
- LOC119866469 (U4 spliceosomal RNA)
- LOC119871727 (U4 spliceosomal RNA)
- LOC119873454 (U6 spliceosomal RNA)
- LOC119872083 (U4 spliceosomal RNA)
- LOC119867677 (U4 spliceosomal RNA)
- LOC119866471 (U4 spliceosomal RNA)
- PRMT7 (protein arginine methyltransferase 7)
- CELF4 (CUGBP Elav-like family member 4)
- LOC119874103 (U4 spliceosomal RNA)
- SDE2 (SDE2 telomere maintenance homolog)
- PUF60 (poly(U) binding splicing factor 60)
- SNRPD3 (small nuclear ribonucleoprotein D3 polypeptide)
- LOC119869947 (U4 spliceosomal RNA)
- LUC7L2 (LUC7-like 2 (S. cerevisiae))
- HSF4 (heat shock transcription factor 4)
- LOC119869449 (U4 spliceosomal RNA)
- LOC119867240 (U4 spliceosomal RNA)
- LOC119865472 (U4 spliceosomal RNA)
- Canis lupus familiaris (dog) U4 spliceosomal RNA (ENSCAFG00040007190.1, ENSCAFG00845010912.1)
- SNRPD1 (small nuclear ribonucleoprotein D1 polypeptide)
- NCBP1 (nuclear cap binding protein subunit 1)
- LOC119869661 (U6 spliceosomal RNA)
- DDX5 (DEAD-box helicase 5)
- CELF3 (CUGBP Elav-like family member 3)
- LOC119874365 (U4 spliceosomal RNA)
- CELF6 (CUGBP Elav-like family member 6)
- LOC119868696 (U4 spliceosomal RNA)
- LOC119869640 (U4 spliceosomal RNA)
- GEMIN6 (gem nuclear organelle associated protein 6)
- LOC119865469 (U4 spliceosomal RNA)
- LOC119866009 (U4 spliceosomal RNA)
- LOC119868680 (U4 spliceosomal RNA)
- LOC119873529 (U4 spliceosomal RNA)
- USP24 (ubiquitin specific peptidase 24)
- LOC119868701 (U4 spliceosomal RNA)
- LOC119865476 (U4 spliceosomal RNA)
- AAR2 (AAR2 splicing factor)
- PRPF39 (pre-mRNA processing factor 39)
- SRPK3 (SRSF protein kinase 3)
- LOC119866782 (U4 spliceosomal RNA)
- GEMIN5 (gem nuclear organelle associated protein 5)
- LOC119873150 (U4 spliceosomal RNA)
- GEMIN7 (gem nuclear organelle associated protein 7)
- LOC119868695 (U4 spliceosomal RNA)
- LOC119873806 (U4 spliceosomal RNA)
- RSRP1 (arginine and serine rich protein 1)
- LOC119872439 (U4 spliceosomal RNA)
- LOC119866784 (U4 spliceosomal RNA)
- CD2BP2 (CD2 cytoplasmic tail binding protein 2)
- PRMT5 (protein arginine methyltransferase 5)
- LOC119865261 (U4 spliceosomal RNA)
- SRPK1 (SRSF protein kinase 1)
- LOC119864841 (U6 spliceosomal RNA)
- TSSC4 (tumor suppressing subtransferable candidate 4)
- LOC119881738 (U6 spliceosomal RNA)
- CDK13 (cyclin dependent kinase 13)
- SCNM1 (sodium channel modifier 1)
- HNRNPUL1 (heterogeneous nuclear ribonucleoprotein U like 1)
- Canis lupus familiaris (dog) U4 spliceosomal RNA (ENSCAFG00030015098.1, ENSCAFG00030015110.1, ENSCAFG00040009057.1, ENSCAFG00845006766.1)
- LOC119867754 (U4 spliceosomal RNA)

GO term: mRNA splicing, via spliceosome
The joining together of exons from one or more primary transcripts of messenger RNA (mRNA) and the excision of intron sequences, via a spliceosomal mechanism, so that mRNA consisting only of the joined exons is produced.
Identifier: GO:0000398
Synonyms: nuclear mRNA splicing, via spliceosome
Parent terms: is a RNA splicing, via transesterification reactions with bulged adenosine as nucleophile; is a mRNA processing
Child terms with annotated genes: spliceosomal complex assembly (42); mRNA trans splicing, via spliceosome (75); alternative mRNA splicing, via spliceosome (21); spliceosomal snRNP assembly (110); spliceosomal complex disassembly (3); spliceosomal conformational changes to generate catalytic conformation (4); mRNA cis splicing, via spliceosome (37); spliceosome-depend formation of circular RNA (3)
